Organism: Xenopus tropicalis
Source: Gene Ontology annotations
Aspect: molecular function
Evidence codes: IBA biological aspect of ancestor; IEA electronic annotation

Genes annotated directly (3):
- asic2 (acid sensing ion channel subunit 2): enables, IEA
- tpcn1 (two pore segment channel 1): enables, IEA
- tpcn2 (two pore segment channel 2): enables, IBA

Genes annotated directly: enables, IEA | contributes to, IBA (6):
scnn1b scnn1g asic1 scnn1a LOC100497753 scnn1d

Genes annotated directly: contributes to, IBA (5):
LOC101731449, scnn1gl, asic5, LOC116411522, asic4

Further genes annotated to more specific terms (5):
grik1, grik2, grik3, grik4, grik5

GO term: ligand-gated sodium channel activity
Enables the transmembrane transfer of a sodium ion by a channel that opens when a specific ligand has been bound by the channel complex or one of its constituent parts.
Identifier: GO:0015280
Parent terms: is a sodium channel activity; is a ligand-gated monoatomic cation channel activity
Child terms with annotated genes: kainate selective glutamate receptor activity (5); pH-gated sodium channel activity (1)
